Gene set: PMC7553275-ppat.1008851.s008.xlsx-UP Expec Genes overlap-Common To Duodenum Jejunum And Colon
Species: Homo sapiens
Database: Enrichr library Rummagene signatures
Study: PMC7553275
Set type: gene sets mined from supplementary tables of open-access papers
Resource: https://rummagene.com/

Labelled up (66):
ADM ALCAM ARL5B ATP1B1 BCL6 CBLC CBX4 CSNK2B DDX39A DGKE DRC10 EDN2 ETV6 FBXO32 FOXO1 GCOM1 GRB7 HIF1A HMGB2 HS3ST1 JUN LHFPL2 MAP1LC3B MAP1LC3B2 MAX
MRPS6 MXD1 MYZAP NECTIN4 NEDD4L NFE2L2 NINJ1 PABPN1 PARD6B PATL1 PCBP2 PDLIM4 PHLDA1 PIM3 PLAUR PLK3 PMP22 POLR2M PPP1R15A PRDM1 PTPN12 R3HDM4 RAB9A RAC1 RANBP9
RPP25 RRAD SCAND1 SECTM1 SLC25A25 TBC1D10A TNFSF9 TOX3 TPRA1 TRIM15 TUFT1 UBXN1 WEE1 ZBTB25 ZFP36 ZFP36L1
